Organism: Caenorhabditis elegans
Source: WormBase anatomy annotations
Further genes annotated only to more specific terms: 1947

Genes expressed here (26):
- alg-1 (Protein argonaute-1): WBPaper00040911
- alg-2 (Protein argonaute-1): WBPaper00040911
- aqp-8 (Aquaporin-9): WBPaper00030881
- che-14 (SSD domain-containing protein): WBPaper00004384 | enriched, WBPaper00065841
- cyn-3 (Peptidyl-prolyl cis-trans isomerase 3): WBPaper00003820
- exc-4 (Chloride intracellular channel exc-4): WBPaper00006263
- hil-1 (Histone H1.X): WBPaper00005366
- hsp-90 (Heat shock protein 90): WBPaper00040286
- ifb-1 (Intermediate filament protein ifb-1): WBPaper00004761
- let-381 (Forkhead box protein F): uncertain, WBPaper00005730
- let-60 (Ras protein let-60): WBPaper00003049
- let-765 (Protein strawberry notch homolog): WBPaper00036029
- lim-6 (LIM/homeobox protein lim-6): WBPaper00003509
- lips-7 (LIPaSe related;Triacylglycerol lipase): WBPaper00046138
- mir-51 (ncRNA): WBPaper00032329; WBPaper00036127
- mir-53 (ncRNA): WBPaper00032329; WBPaper00036127
- nas-7 (Zinc metalloproteinase nas-7): uncertain, WBPaper00006254
- plc-1 (1-phosphatidylinositol 4,5-bisphosphate phosphodiesterase epsilon-1;Phosphoinositide phospholipase C): WBPaper00024374
- ref-2 (Zinc finger transcription factor ref-2): WBPaper00033076
- sca-1 (Calcium-transporting ATPase): WBPaper00004551
- tag-120 (Transmembrane BAX inhibitor motif-containing protein 4): WBPaper00025129
- tat-2 (Phospholipid-transporting ATPase): WBPaper00032240
- trpa-1 (Ion transport domain-containing protein;Transient receptor potential cation channel subfamily A member 1 homolog): WBPaper00029313
- wrt-5 (Warthog protein 5): WBPaper00003717
- Y56A3A.7 (Homeobox protein cut-like): WBPaper00036050
- yap-1 (Yes-associated protein homolog 1): WBPaper00041976

Genes expressed here: WBPaper00032329 (5):
- lin-4 (ncRNA)
- mir-228 (ncRNA)
- mir-232 (ncRNA)
- mir-71 (ncRNA)
- mir-80 (ncRNA)

Genes expressed here: WBPaper00036127 (4):
mir-54 mir-52 mir-56 mir-55

Genes expressed here: enriched, WBPaper00065841 (199):
abch-1, gst-21, dve-1, T01D3.3, Y73B6BL.44, ZK669.3, nhr-120, C18D11.1, R11.3, C34D1.4, srr-1, srlf-1, ZC443.1, C56E10.3, ttr-20, gpx-6, F15A8.1, nccd-1, sssh-1, nas-8, C29E4.15, M60.4, C50F4.8, plst-1, T20F5.4,
T20D4.3, toh-1, F59E11.6, F35C11.6, fbxb-118, F09A5.2, obr-1, C39E9.8, W06A11.1, dbd-20, C50F2.2, C25E10.12, zipt-2.2, F59B10.5, ZK909.3, F46C8.8, lin-48, Y46H3A.4, F26D2.3, R07G3.8, lin-44, pqn-35, ptr-8, ifc-2, Y43D4A.5,
Y41G9A.5, F40A3.1, cpn-2, scav-2, ptr-14, inpp-1, R02F11.9, tbx-2, acc-2, cutl-29, pepm-1, F28H7.8, tyr-5, Y23H5B.3, glam-1, gad-3, vab-9, lin-46, R04B3.3, F44F4.3, F45D3.4, nspg-1, anr-49, nas-31, Y45F10D.6,
F14F9.8, R13H7.2, ceh-43, glb-15, W05B10.4, irx-1, F35H8.2, tkr-3, nhr-57, W06G6.10, C25E10.5, rga-2, pde-1, T23F4.2, ptr-17, rdy-2, spp-24, tir-1, anr-29, tth-1, hdl-2, gpx-5, cutl-12, F31A9.2, lite-1,
W06G6.20, daam-1, cdr-1, F26F12.5, C09G9.5, nhr-105, nhr-219, nhr-183, T08B1.4, qua-1, snf-3, F49H12.7, nsy-4, Y11D7A.10, rig-4, col-113, F52E1.5, cutl-16, Y46H3C.5, lgc-45, C02D5.4, M03A8.3, F53E10.1, Y32H12A.1, gldi-7,
C46H11.3, M03E7.2, C06E4.3, Y11D7A.5, nex-3, F08G2.8, tep-1, acdh-2, col-75, C02F5.14, rin-1, Y65A5A.1, pept-2, M03F4.6, fkb-7, fmo-4, spig-16, str-87, F45E4.5, dsl-1, abcx-1, clc-6, T09F5.12, clec-139, tsen-34,
gly-6, F46C3.6, mab-3, nsph-1.2, F55F8.8, Y71G12B.17, W09G12.10, hsp-43, ztf-30, hlh-14, pgph-2, F08C6.5, pal-1, brp-1, zak-1, col-120, cnc-10, ttm-1, ifbp-1, F42A9.18, cnnm-1, ttx-1, rhi-1, nxnr-1, sta-2,
gst-35, grd-15, hst-3.2, noah-2, rhr-1, C34B2.4, C07A9.12, F59E11.7, piki-1, R11D1.13, ZK1290.14, C45G9.12, C17C3.5, Y46H3C.7, F59F5.7, snf-12, C34B4.3, cutl-20, ins-13, pnc-1, W01C8.5, Y22D7AL.6, spig-12, C09G9.8

Structure: excretory system
Identifier: WBbt:0005736
Parent terms: is a excretory secretory system
Child terms with annotated genes: excretory socket cell (574); excretory duct cell (471); excretory gland cell (586); excretory cell (1072)
